# Mitochondrial RNA degradation

Organism: Homo sapiens
Source: Harmonizome dataset Reactome Pathways 2024
Set type: pathway
Association: protein-pathway associations from curated pathways
Measurement: association by literature curation

Genes (10):
- FASTK (Fas activated serine/threonine kinase)
- FASTKD2 (FASTK mitochondrial RNA regulator 2)
- FASTKD4 (FASTK mitochondrial RNA regulator 4)
- FASTKD5 (FASTK mitochondrial RNA regulator 5)
- GRSF1 (G-rich RNA sequence binding factor 1)
- LRPPRC (leucine rich pentatricopeptide repeat containing)
- PNPT1 (polyribonucleotide nucleotidyltransferase 1)
- REXO2 (RNA exonuclease 2)
- SLIRP (SRA stem-loop interacting RNA binding protein)
- SUPV3L1 (Suv3 like RNA helicase)

Link: https://reactome.org/PathwayBrowser/#/R-HSA-9836573
